Gene set: interferon-mediated signaling pathway
Species: Homo sapiens
Database: Harmonizome dataset GO Biological Process Annotations 2023
Link: http://amigo.geneontology.org/amigo/term/GO_0140888
Set type: biological process
Association: gene-biological process associations from curated gene annotations
Measurement: association by literature curation

Genes (50):
AZI2 HCK HDAC4 IFI27 IFITM1 IFITM2 IFITM3 IFNA1 IFNA10 IFNA14 IFNA16 IFNA17 IFNA2 IFNA21 IFNA4 IFNA5 IFNA6 IFNA7 IFNA8 IFNAR1 IFNAR2 IFNB1 IFNE IFNG IFNGR1
IFNGR2 IFNK IFNL1 IFNL2 IFNL3 IFNL4 IFNLR1 IFNW1 IKBKE IL10RB IRAK1 IRF1 JAK1 JAK2 MAVS MYD88 OAS2 SP100 STAT1 STAT2 TANK TBK1 TBKBP1 TRAF3 TYK2
